Organism: Candida albicans SC5314
Source: Gene Ontology annotations
Aspect: molecular function
Evidence codes: IBA biological aspect of ancestor; ISS sequence or structural similarity

Genes annotated directly (1):
- CAALFM_CR06100CA (uncharacterized protein): enables, ISS PMID:37701516; IBA

Genes annotated directly: enables, IBA (7):
- CAALFM_C114160WA
- CAALFM_C200620CA
- CAALFM_C205520WA (uncharacterized protein)
- CAALFM_C404500CA
- CAALFM_CR09310WA
- RMS1
- SET6 (Set6p)

Further genes annotated to more specific terms (6):
CAALFM_C505150CA, CTM1, DOT1, SET1, SET2, SET5

GO term: protein-lysine N-methyltransferase activity
Catalysis of the transfer of a methyl group from S-adenosyl-L-methionine to the epsilon-amino group of a lysine residue in a protein substrate.
Identifier: GO:0016279
Synonyms: protein (lysine) methyltransferase activity; protein lysine methylase activity
Parent terms: is a protein methyltransferase activity; is a lysine N-methyltransferase activity
Child terms with annotated genes: histone H3K79 methyltransferase activity (1); histone H4K20 methyltransferase activity (1); histone H3K4 methyltransferase activity (3); histone H3K36 methyltransferase activity (3)
